# 16536878-SuppTable1

Organism: Homo sapiens
Source: Harmonizome dataset GeneSigDB Published Gene Signatures
Set type: PubMedID
Association: gene-PubMedID associations by PubMedID of publication reporting gene signature
Measurement: association by data aggregation

Genes (259):
ACADSB ACBD4 ACOX2 ACTG2 ADIRF ADRA2A ADRM1 AFF3 AGTR1 AKR1C3 ALCAM ALDH1A2 ALDH1L1 ANP32E ANXA1 ANXA8L1 ANXA9 AOC3 APBB2 APOD APPL2 ARHGAP35 ARMC1 ARPC5 ASAH1
ATOSA ATP1A2 ATP6V1G1 AURKA B3GNT5 BCAM BCL2 BECN1 BLVRA BMP4 BORCS7 BPHL BTG3 C14orf132 C1orf198 C4A CACNA2D2 CAMK2N1 CAPN6 CAV1 CBR1 CCDC3 CCNA2 CCND1 CCNE1
CCNE2 CCR5 CCR6 CCR7 CCR8 CD24P4 CD36 CDC123 CDC14A CDC14B CDC20 CDH1 CDH3 CDK2AP1 CDK6 CEACAM6 CES1 CFB CHI3L2 CHIT1 CIB2 CISD1 CNIH4 COX6C CP
CRABP1 CRAT CRYAB CTPS1 CX3CL1 CX3CR1 CXCL1 CXCR2 CXCR4 CYB561 CYB5A CYP2A6 E2F1 EBF1 EBNA1BP2 ECHDC2 EDN1 ENPP2 ENPP5 ERBB2 ESR1 ESR2 F2 F3 FABP4
FABP7 FADS2 FBP1 FLT1 FMO2 FMO5 FMOD FOXA1 FOXC1 FXYD3 FZD7 GABRP GALNT10 GASK1B GATA3 GGH GLDC GNG11 GPD1 GPR160 GPX3 GRB7 GSE1 GSTM3 GSTP1
HEXIM1 HMGCS2 HOXB5 HOXB6 HSD17B4 HSPB6 ID4 IGF2BP1 IGFBP2 INPP4B IPO9 ITGA7 ITM2C JADE2 JCHAIN KCNK1 KDM4B KDSR KIF23 KIT KRT17 KRT5 LAD1 LAMC2 LAPTM4B
LPL LRBA MAP3K8 MAST4 MCCC2 MCM3 MED1 MED24 MFGE8 MGRN1 MMRN1 MSX2 MT1X MTERF4 MTURN MUC1 MYBL2 MYC NAT1 NFIB NPEPPS NPY1R NQO1 NRG1 PCDH9
PCOLCE2 PDGFA PDK3 PGR PLAAT3 PLAAT4 PLAT PLIN1 PLK1 PLOD1 POLR2F PON3 PRAME PRDX4 PRKACB PTP4A2 PTPRK PTPRN2 QDPR RAB31 RABEP1 RALGPS1 RALGPS2 RAPGEF3 RBM38
RBP7 REEP5 REPS2 RERG RGS5 RPS23 S100A1 S100A11 S100A8 SAA1 SAA2 SCNN1A SCUBE2 SDC2 SELENBP1 SEMA3C SHC2 SIAH2 SLC39A6 SLC40A1 SLC5A6 SLC7A5 SLPI SNCG SNX13
SORBS1 SOX7 SPEG SQLE ST3GAL4 STARD3 STAT6 STK38 TCEA3 TCEAL1 TFF3 TFRC TGFB2 TLE3 TMEM65 TMSB10 TNF TNNI2 TOP2A TP53BP2 TRIM29 TTYH3 UBE2C VAV3 VGLL1
VWF WWP1 XBP1 YBX1 YBX3 YPEL3 YWHAZ ZNF532 ZNF814

Study: PMID:16536878
Link: http://genesigdb.org/genesigdb/signaturedetail.jsp?signatureId=16536878-SuppTable1
